# positive regulation of translational elongation

Organism: Homo sapiens
Source: Gene Ontology annotations
Aspect: biological process
Evidence codes: IMP mutant phenotype; ISS sequence or structural similarity; TAS traceable author statement

Any process that activates or increases the frequency, rate or extent of translational elongation.

Genes annotated directly (5):
- EEF1AKMT1 (EEF1A lysine methyltransferase 1): involved in, TAS
- EEF1AKMT2 (EEF1A lysine methyltransferase 2): involved in, TAS
- EEF2KMT (eukaryotic elongation factor 2 lysine methyltransferase): involved in, TAS
- EIF5A (eukaryotic translation initiation factor 5A): involved in, ISS
- USP16 (ubiquitin specific peptidase 16): involved in, IMP PMID:20550933

Further genes annotated to more specific terms (1):
- SMYD5 (SMYD family member 5)

Identifier: GO:0045901
Synonyms: up regulation of translational elongation; up-regulation of translational elongation; upregulation of translational elongation
Parent terms: is a regulation of translational elongation; is a positive regulation of translation
Regulates: positively regulates translational elongation
Child terms with annotated genes: positive regulation of cytoplasmic translational elongation (1)
